Organism: Homo sapiens
Source: Enrichr library PhenGenI Association 2021
Set type: genes mapped to variants associated with a trait
Resource: https://www.ncbi.nlm.nih.gov/gap/phegeni

Genes (59):
- BTC (betacellulin)
- DUSP12 (dual specificity phosphatase 12)
- SLX4IP (SLX4 interacting protein)
- VGLL4 (vestigial like family member 4)
- RPL31P4 (ribosomal protein L31 pseudogene 4)
- CEMIP2 (cell migration inducing hyaluronidase 2)
- LINC01559 (long independently transcribed non-coding RNA 1559)
- GZMB (granzyme B)
- CNTNAP2 (contactin associated protein 2)
- NEUROD6 (neuronal differentiation 6)
- MRPS18CP6 (MRPS18C pseudogene 6)
- OR51R1P (olfactory receptor family 51 subfamily R member 1 pseudogene)
- SNORD3F (small nucleolar RNA, C/D box 3F)
- CPVL (carboxypeptidase vitellogenic like)
- FCRLB (Fc receptor like B)
- KSR2 (kinase suppressor of ras 2)
- MIR512-1 (microRNA 512-1)
- RPL39P22 (ribosomal protein L39 pseudogene 22)
- NPM1P33 (nucleophosmin 1 pseudogene 33)
- SNORD69 (small nucleolar RNA, C/D box 69)
- OFCC1 (orofacial cleft 1 candidate 1 (pseudogene))
- TMEM97P2 (transmembrane protein 97 pseudogene 2)
- GNL3 (G protein nucleolar 3)
- RPL12P4 (ribosomal protein L12 pseudogene 4)
- LINC00616 (long independently transcribed non-coding RNA 616)
- SMYD3 (SET and MYND domain containing 3)
- SALL3 (spalt like transcription factor 3)
- UBE3A (ubiquitin protein ligase E3A)
- RPS15AP20 (ribosomal protein S15a pseudogene 20)
- DACT1 (dishevelled binding antagonist of beta catenin 1)
- RPL31P11 (ribosomal protein L31 pseudogene 11)
- CACNB4 (calcium voltage-gated channel auxiliary subunit beta 4)
- FCRLA (Fc receptor like A)
- MUC22 (mucin 22)
- EMP1 (epithelial membrane protein 1)
- ABL1 (ABL proto-oncogene 1, non-receptor tyrosine kinase)
- OR52P2P (olfactory receptor family 52 subfamily P member 2 pseudogene)
- PBRM1 (polybromo 1)
- CBX2 (chromobox 2)
- CNTN6 (contactin 6)
- FTH1P5 (ferritin heavy chain 1 pseudogene 5)
- MICAL3 (microtubule associated monooxygenase, calponin and LIM domain containing 3)
- RASSF10 (Ras association domain family member 10)
- ATP10A (ATPase phospholipid transporting 10A (putative))
- LY6H (lymphocyte antigen 6 family member H)
- BMAL1 (basic helix-loop-helix ARNT like 1)
- RPS26P36 (ribosomal protein S26 pseudogene 36)
- LINC01029 (long independently transcribed non-coding RNA 1029)
- RTKN2 (rhotekin 2)
- CBLN4 (cerebellin 4 precursor)
- AREG (amphiregulin)
- SHISAL1 (shisa like 1)
- SNORD19 (small nucleolar RNA, C/D box 19)
- CTLA4 (cytotoxic T-lymphocyte associated protein 4)
- RNA5SP181 (RNA, 5S ribosomal pseudogene 181)
- DPRX (divergent-paired related homeobox)
- KDM7A (lysine demethylase 7A)
- GLT8D1 (glycosyltransferase 8 domain containing 1)
- ADCYAP1R1 (ADCYAP receptor type I)

Gene list: gamma-Globulins
